Gene set: GOBP_NEGATIVE_REGULATION_OF_LIPOPROTEIN_PARTICLE_CLEARANCE
Species: Mus musculus
Database: MSigDB 2026.2.Mm, GO biological process
Description: negative regulation of lipoprotein particle clearance
Exact source: GO:0010985

Members (13):
- Abcc8 (ATP-binding cassette, sub-family C member 8)
- Il19 (interleukin 19)
- Mylip (myosin regulatory light chain interacting protein)
- Csk (c-src tyrosine kinase)
- Khsrp (KH-type splicing regulatory protein)
- Apoc1 (apolipoprotein C-I)
- Apoc3 (apolipoprotein C-III)
- Apoc2 (apolipoprotein C2)
- Ldlr (low density lipoprotein receptor)
- Itgb3 (integrin beta 3)
- Lrpap1 (low density lipoprotein receptor-related protein associated protein 1)
- Pcsk9 (proprotein convertase subtilisin/kexin type 9)
- Itgav (integrin alpha V)
